Gene list: Human immunodeficiency virus infectious disease
Species: Homo sapiens
Database: Enrichr library Jensen DISEASES
Set type: genes associated with a disease
Resource: http://diseases.jensenlab.org/

Genes (69):
IFNB1, TGFB1, APOBEC3G, IL2RA, FASLG, LTB4R, SELL, CX3CR1, CD163, CD38, RN7SK, CRP, TNFRSF8, EXTL3, GZMB, CD34, CCL5, NCAM1, ICAM3, F8, KLRB1, HLA-B, IL15, IL10, CD27,
CLEC4M, HLA-C, DDX41, FCGR3A, CXCL10, SLPI, CD80, IL7, ACOT1, ATAD2, FCGR3B, CYP3A4, CCL3, BST2, CCL4L1, ICAM1, FOXP3, CCL4L2, CACNA2D4, TSG101, CD69, CXCR4, SAMHD1, IL7R, CD86,
IFNG, CCR7, LCK, CXCL8, LAMP1, CCL2, GPNMB, PPIG, ADA, KALRN, B3GAT1, CD209, CD19, UNC119, IL4, CMKLR2, FAS, CR2, CCL4
